# TG(20:0/20:2n6/20:3(5Z,8Z,11Z))

Organism: Homo sapiens
Source: Harmonizome dataset HMDB Metabolites of Enzymes
Set type: metabolite
Association: protein-metabolite associations by manual literature curation
Measurement: association by literature curation

Genes (34):
- APOB (apolipoprotein B)
- PNPLA4 (patatin like domain 4, phospholipase and triacylglycerol lipase)
- MTTP (microsomal triglyceride transfer protein)
- CPT1A (carnitine palmitoyltransferase 1A)
- MOGAT3 (monoacylglycerol O-acyltransferase 3)
- PLB1 (phospholipase B1)
- SLC27A1 (solute carrier family 27 member 1)
- APOA4 (apolipoprotein A4)
- APOE (apolipoprotein E)
- APOC3 (apolipoprotein C3)
- DGAT2 (diacylglycerol O-acyltransferase 2)
- PNPLA3 (patatin like domain 3, 1-acylglycerol-3-phosphate O-acyltransferase)
- CETP (cholesteryl ester transfer protein)
- LIPE (lipase E, hormone sensitive type)
- LIPF (lipase F, gastric type)
- MOGAT2 (monoacylglycerol O-acyltransferase 2)
- CD36 (CD36 molecule (CD36 blood group))
- P4HB (prolyl 4-hydroxylase subunit beta)
- PNLIP (pancreatic lipase)
- CPT2 (carnitine palmitoyltransferase 2)
- LPL (lipoprotein lipase)
- LIPG (lipase G, endothelial type)
- LIPC (lipase C, hepatic type)
- MGLL (monoglyceride lipase)
- PNLIPRP1 (pancreatic lipase related protein 1)
- APOA5 (apolipoprotein A5)
- LIPA (lipase A, lysosomal acid type)
- APOA1 (apolipoprotein A1)
- DGAT1 (diacylglycerol O-acyltransferase 1)
- CPT1B (carnitine palmitoyltransferase 1B)
- PNLIPRP2 (pancreatic lipase related protein 2 (gene/pseudogene))
- CEL (carboxyl ester lipase)
- MOGAT1 (monoacylglycerol O-acyltransferase 1)
- CES1 (carboxylesterase 1)

Link: http://www.hmdb.ca/metabolites/HMDB45927
